Phenotype: spiracular hair
Species: Drosophila melanogaster
Database: FlyBase phenotype annotations (phenotypic class, or the anatomical structure affected)
Description: Sensory spiracular hair on the spiracular plate of the embryonic/larval posterior spiracles. It is chitinized and branched. There are four of these per spiracle, surrounding the spiracular opening. One sensory neuron innervates each of these sensory organs.
Identifier: FBbt:00002935
Synonyms: sph; spiracular sense organ; spiracular sensory hair; spiracular sensory organ
Parent terms: is a embryonic/larval abdominal 8 sensillum; is a trichoid sensillum; part of spiracular plate

Genes whose perturbation gives this phenotype (3):
- Abd-B (Abdominal B): Abd-B<m.hs> (ectopic) PMID:8105875; Abd-B<r.hs> PMID:8105875
- Abd-B::Dfd: Abd-B::Dfd<ΔC.hs> (ectopic, heat sensitive) PMID:8625844; Abd-B::Dfd<ΔA.hs> (ectopic, heat sensitive) PMID:8625844; Abd-B::Dfd<HD.hs> (ectopic, heat sensitive) PMID:8625844; 1 more
- ct (cut): ct<db7> PMID:10491268
